Cell type: endothelial cell of artery, prostate
Species: Homo sapiens
Database: Human Reference Atlas ASCT+B tables
Located in: blood vessel endothelium
Organ: prostate
References: doi:10.1002/path.5751

Gene markers (3):
- GJA4 (gap junction protein alpha 4)
- IGFBP3 (insulin like growth factor binding protein 3)
- PECAM1 (platelet and endothelial cell adhesion molecule 1)
